# cardiofaciocutaneous syndrome 1

Organism: Xenopus laevis
Source: Alliance of Genome Resources disease annotations
Evidence codes: IEA electronic annotation

A cardiofaciocutaneous syndrome that has material basis in heterozygous mutation in the BRAF gene on chromosome 7q34.

Associated genes (2):
- braf.L (B-Raf proto-oncogene, serine/threonine kinase L homeolog): implicated via orthology, IEA based on BRAF (Hsa)
- braf.S (B-Raf proto-oncogene, serine/threonine kinase S homeolog): implicated via orthology, IEA based on BRAF (Hsa)

Identifier: DOID:0111460
Synonyms: CFC1
Parent terms: is a autosomal dominant disease; is a cardiofaciocutaneous syndrome
